Organism: Sus scrofa
Source: Gene Ontology annotations
Aspect: biological process
Evidence codes: IBA biological aspect of ancestor

Genes annotated directly (1):
- AARS2: involved in, IBA

GO term: mitochondrial alanyl-tRNA aminoacylation
The process of coupling alanine to alanyl-tRNA in a mitochondrion, catalyzed by alanyl-tRNA synthetase. In tRNA aminoacylation, the amino acid is first activated by linkage to AMP and then transferred to either the 2'- or the 3'-hydroxyl group of the 3'-adenosine residue of the tRNA.
Identifier: GO:0070143
Parent terms: is a alanyl-tRNA aminoacylation; is a tRNA aminoacylation for mitochondrial protein translation
